# Clinically Isolated Syndrome

Organism: Homo sapiens
Source: Harmonizome dataset DisGeNET Gene-Disease Associations
Set type: disease
Association: gene-disease associations curated from genetic association studies
Measurement: genetic association by data aggregation from genome-wide association and other genetic association studies

Genes (58):
- AQP4 (aquaporin 4)
- ARG2 (arginase 2)
- CCR6 (C-C motif chemokine receptor 6)
- CD1C (CD1c molecule)
- CD27 (CD27 molecule)
- CD38 (CD38 molecule)
- CHI3L1 (chitinase 3 like 1)
- CISH (cytokine inducible SH2 containing protein)
- CSAD (cysteine sulfinic acid decarboxylase)
- CSF2 (colony stimulating factor 2)
- CX3CL1 (C-X3-C motif chemokine ligand 1)
- CXCL13 (C-X-C motif chemokine ligand 13)
- DDT (D-dopachrome tautomerase)
- GH1 (growth hormone 1)
- GLA (galactosidase alpha)
- GRN (granulin precursor)
- H2AX (H2A.X variant histone)
- HRH1 (histamine receptor H1)
- HRH2 (histamine receptor H2)
- HRH4 (histamine receptor H4)
- IFNB1 (interferon beta 1)
- IFNG (interferon gamma)
- IGF1 (insulin like growth factor 1)
- IL10 (interleukin 10)
- IL17A (interleukin 17A)
- IL17F (interleukin 17F)
- KIR2DL2 (killer cell immunoglobulin like receptor, two Ig domains and long cytoplasmic tail 2)
- KIR2DL3 (killer cell immunoglobulin like receptor, two Ig domains and long cytoplasmic tail 3)
- KIR2DS2 (killer cell immunoglobulin like receptor, two Ig domains and short cytoplasmic tail 2)
- LAMC2 (laminin subunit gamma 2)
- LDB3 (LIM domain binding 3)
- MARCHF11 (membrane associated ring-CH-type finger 11)
- MAT1A (methionine adenosyltransferase 1A)
- MBP (myelin basic protein)
- MOG (myelin oligodendrocyte glycoprotein)
- NCAM1 (neural cell adhesion molecule 1)
- NEFL (neurofilament light chain)
- NR4A1 (nuclear receptor subfamily 4 group A member 1)
- NR4A3 (nuclear receptor subfamily 4 group A member 3)
- PLXNA2 (plexin A2)
- PMP22 (peripheral myelin protein 22)
- PRB1 (proline rich protein BstNI subfamily 1)
- PRRX1 (paired related homeobox 1)
- QKI (QKI, KH domain containing RNA binding)
- SERPING1 (serpin family G member 1)
- SIRT1 (sirtuin 1)
- SMPD1 (sphingomyelin phosphodiesterase 1)
- SPP1 (secreted phosphoprotein 1)
- STAT3 (signal transducer and activator of transcription 3)
- SYN1 (synapsin I)
- TCL1B (TCL1 family AKT coactivator B)
- TGFBI (transforming growth factor beta induced)
- THBD (thrombomodulin)
- TNFRSF1A (TNF receptor superfamily member 1A)
- TOB1 (transducer of ERBB2, 1)
- TP53 (tumor protein p53)
- TP53BP1 (tumor protein p53 binding protein 1)
- VDR (vitamin D receptor)

Link: https://www.disgenet.org/browser/0/1/0/C2350037
